GNL2 (Homo sapiens): relations recorded in curated interaction databases

GNL2 interacts with ABT1 (BioGRID) [PMID 33961781]; ADAR (BioGRID) [PMID 32433965]; ADARB1 (BioGRID) [PMID 32433965, 33961781]; ADD2 (BioGRID) [PMID 33961781]; ADD3 (BioGRID) [PMID 33961781]; AFDN (BioGRID) [PMID 33961781]; ANOS1 (BioGRID) [PMID 33961781]; APEX1 (BioGRID) [PMID 34079125]; APP (BioGRID) [PMID 21244100, 21832049]; AURKAIP1 (IntAct/BioGRID) [PMID 29568061]; BBX (BioGRID) [PMID 33961781]; BLM (BioGRID) [PMID 33961781]; BRD4 (BioGRID) [PMID 31239290]; BRD7 (BioGRID) [PMID 30940648]; BRPF3 (BioGRID) [PMID 31753913]; C12orf43 (BioGRID) [PMID 33961781]; C1D (BioGRID) [PMID 33961781]; CAND1 (IntAct/BioGRID) [PMID 21145461]; CDC14B (IntAct/BioGRID) [PMID 27880917]; CDC5L (BioGRID) [PMID 33961781]; CDK11B (BioGRID) [PMID 33961781]; CDK7 (IntAct/BioGRID) [PMID 29568061]; CDK8 (IntAct/BioGRID) [PMID 29568061]; CDX1 (IntAct/BioGRID) [PMID 28514442, 33961781]; CEBPZ (BioGRID) [PMID 24981860].
GNL2 interacts with CENPA (BioGRID) [PMID 34079125]; CENPU (BioGRID) [PMID 33961781]; CFTR (IntAct) [PMID 36012204]; CHCHD1 (BioGRID) [PMID 32877691]; CHD3 (BioGRID) [PMID 28977666]; CHD4 (BioGRID) [PMID 28977666]; CIT (BioGRID) [PMID 31586073]; CNBP (IntAct/BioGRID) [PMID 28514442, 33961781]; CUL4B (BioGRID) [PMID 30945288]; CUL7 (BioGRID) [PMID 24711643]; CXCR6 (BioGRID) [PMID 33961781]; DCAF13 (BioGRID) [PMID 29499938]; DCAF4 (BioGRID) [PMID 37689310]; DDRGK1 (BioGRID) [PMID 32160526, 32807901]; DDX18 (BioGRID) [PMID 24981860, 33961781]; DDX21 (BioGRID) [PMID 33961781]; DDX23 (BioGRID) [PMID 34079125]; DDX46 (BioGRID) [PMID 33961781]; DDX52 (BioGRID) [PMID 33961781]; DDX55 (BioGRID) [PMID 33961781]; DDX56 (IntAct/BioGRID) [PMID 17353931]; DGCR8 (IntAct/BioGRID) [PMID 28514442, 33961781]; DHX16 (BioGRID) [PMID 33961781]; DHX38 (BioGRID) [PMID 33961781]; DICER1 (BioGRID) [PMID 24778252].
GNL2 interacts with DKC1 (BioGRID) [PMID 26344197]; DNAJB6 (BioGRID) [PMID 33957083]; DNAJC17 (BioGRID) [PMID 33957083]; DNAJC8 (BioGRID) [PMID 33957083]; DNAJC9 (BioGRID) [PMID 33957083]; DOT1L (BioGRID) [PMID 35850772]; DRG1 (BioGRID) [PMID 35271311]; EFTUD2 (BioGRID) [PMID 28515276]; EIF2AK2 (IntAct/BioGRID) [PMID 32707033]; EIF6 (BioGRID) [PMID 34079125]; ELOA (BioGRID) [PMID 33961781]; EPHA1 (IntAct/BioGRID) [PMID 35384245]; ESCO2 (BioGRID) [PMID 33961781]; ESF1 (BioGRID) [PMID 33961781]; ESR1 (IntAct/BioGRID) [PMID 21182205, 31527615]; ESR2 (IntAct) [PMID 21182203]; ETV3 (IntAct/BioGRID) [PMID 35140242]; FAM133B (BioGRID) [PMID 33961781]; FBL (IntAct/BioGRID) [PMID 29568061, 34079125]; FGF13 (BioGRID) [PMID 33961781]; FGF3 (IntAct/BioGRID) [PMID 28514442]; FGFBP1 (BioGRID) [PMID 33961781]; FMR1 (IntAct) [PMID 32525608]; FOS (IntAct) [PMID 20195357]; FSCN1 (BioGRID) [PMID 31298480].
GNL2 interacts with FZR1 (BioGRID) [PMID 33306668]; G3BP1 (IntAct/BioGRID) [PMID 19615732]; G3BP2 (IntAct/BioGRID) [PMID 19615732, 35271311]; GLI4 (BioGRID) [PMID 33961781]; GPATCH4 (IntAct/BioGRID) [PMID 28514442, 33961781]; GTF2F1 (BioGRID) [PMID 33961781]; GTF2F2 (BioGRID) [PMID 33961781]; GTPBP4 (BioGRID) [PMID 26344197, 33961781]; H1-1 (IntAct/BioGRID) [PMID 26186194, 28514442, 33961781]; H1-3 (BioGRID) [PMID 24981860, 33961781]; H1-4 (IntAct/BioGRID) [PMID 28514442, 33961781]; H1-6 (IntAct/BioGRID) [PMID 28514442, 33961781]; H1-7 (BioGRID) [PMID 33961781]; H2AB2 (BioGRID) [PMID 33961781]; H2AB3 (BioGRID) [PMID 33961781]; H2AC11 (BioGRID) [PMID 33961781]; H2AC13 (BioGRID) [PMID 33961781]; H2AC15 (BioGRID) [PMID 33961781]; H2AC16 (BioGRID) [PMID 33961781]; H2AC17 (BioGRID) [PMID 33961781]; H2BC10 (BioGRID) [PMID 34079125]; H2BC4 (BioGRID) [PMID 34079125]; H2BC6 (BioGRID) [PMID 34079125]; H2BC7 (BioGRID) [PMID 34079125]; H2BC8 (BioGRID) [PMID 34079125].
GNL2 interacts with H3-3A (BioGRID) [PMID 36089195]; H3-3B (BioGRID) [PMID 36089195]; H3C1 (IntAct/BioGRID) [PMID 29568061, 36089195]; H3C10 (IntAct/BioGRID) [PMID 29568061, 36089195]; H3C11 (IntAct/BioGRID) [PMID 29568061, 36089195]; H3C12 (IntAct/BioGRID) [PMID 29568061, 36089195]; H3C2 (IntAct/BioGRID) [PMID 29568061, 36089195]; H3C3 (IntAct/BioGRID) [PMID 29568061, 36089195]; H3C4 (IntAct/BioGRID) [PMID 29568061, 36089195]; H3C6 (IntAct/BioGRID) [PMID 29568061, 36089195]; H3C7 (IntAct/BioGRID) [PMID 29568061, 36089195]; H3C8 (IntAct/BioGRID) [PMID 29568061, 36089195]; HABP4 (BioGRID) [PMID 28695742, 33961781]; HBP1 (BioGRID) [PMID 29911972]; HMGN4 (BioGRID) [PMID 33961781]; HMMR (BioGRID) [PMID 33961781]; HNRNPU (IntAct/BioGRID) [PMID 26496610]; IFI16 (IntAct/BioGRID) [PMID 25665578, 25693804, 31665637]; ILF3 (BioGRID) [PMID 29395067, 33961781]; ING4 (BioGRID) [PMID 31754246]; INO80B (BioGRID) [PMID 28561026]; IPO5 (BioGRID) [PMID 35271311]; ISG20L2 (BioGRID) [PMID 33961781]; IWS1 (BioGRID) [PMID 33961781]; KIF14 (BioGRID) [PMID 31586073].
GNL2 interacts with KIF20B (BioGRID) [PMID 33961781]; KIFC1 (BioGRID) [PMID 24981860]; KLF16 (IntAct/BioGRID) [PMID 35140242]; KNOP1 (IntAct/BioGRID) [PMID 28514442, 33961781]; KRR1 (BioGRID) [PMID 24981860, 33961781]; LEO1 (BioGRID) [PMID 33961781]; LHX2 (IntAct/BioGRID) [PMID 35140242]; LIN28A (IntAct/BioGRID) [PMID 33961781, 34816099]; LIN28B (BioGRID) [PMID 33961781]; LMNA (BioGRID) [PMID 22412018]; LRRK2 (IntAct) [PMID 31046837]; LYAR (IntAct/BioGRID) [PMID 17353931, 26203195, 33961781]; MAFB (BioGRID) [PMID 31822558]; MAGEB2 (BioGRID) [PMID 33961781]; MAGT1 (IntAct/BioGRID) [PMID 30021884]; MAP1A (BioGRID) [PMID 33961781]; MAP3K20 (BioGRID) [PMID 33961781]; MAP9 (BioGRID) [PMID 33961781]; MCM10 (BioGRID) [PMID 33961781]; MDM2 (IntAct) [PMID 21132010]; MECOM (BioGRID) [PMID 30462309]; MECP2 (IntAct/BioGRID) [PMID 28514442, 33961781]; MEN1 (BioGRID) [PMID 35850772]; METAP2 (BioGRID) [PMID 35271311]; MFAP1 (BioGRID) [PMID 33961781].
GNL2 interacts with MKI67 (IntAct/BioGRID) [PMID 26949251]; MMS19 (BioGRID) [PMID 22678362]; MNDA (IntAct/BioGRID) [PMID 25665578]; MPG (BioGRID) [PMID 23537643]; MRPS15 (BioGRID) [PMID 33961781]; MRPS17 (BioGRID) [PMID 33961781]; MRPS18C (BioGRID) [PMID 33961781]; MRPS23 (BioGRID) [PMID 33961781]; MRPS24 (BioGRID) [PMID 33961781]; MRPS25 (BioGRID) [PMID 33961781]; MRPS26 (BioGRID) [PMID 33961781]; MRPS27 (BioGRID) [PMID 33961781]; MRPS31 (BioGRID) [PMID 33961781]; MRPS34 (IntAct/BioGRID) [PMID 28514442, 33961781]; MRPS35 (BioGRID) [PMID 33961781]; MRPS5 (BioGRID) [PMID 33961781]; MRPS7 (BioGRID) [PMID 33961781]; MRPS9 (BioGRID) [PMID 33961781]; MRTO4 (BioGRID) [PMID 26344197]; MST1R (IntAct/BioGRID) [PMID 35384245]; MTDH (BioGRID) [PMID 33961781]; MYBBP1A (BioGRID) [PMID 33961781]; MYC (BioGRID) [PMID 30415952, 35013218, 36424410]; MYCN (BioGRID) [PMID 35013218]; MYO6 (IntAct/BioGRID) [PMID 29467281].
GNL2 interacts with NAA40 (BioGRID) [PMID 33916271]; NEIL1 (BioGRID) [PMID 33961781]; NEMF (BioGRID) [PMID 33961781]; NFATC2IP (BioGRID) [PMID 33961781]; NHLH1 (IntAct/BioGRID) [PMID 35140242]; NHSL3 (BioGRID) [PMID 33961781]; NIFK (IntAct/BioGRID) [PMID 26186194, 28514442, 33961781, 34079125]; NKAPD1 (BioGRID) [PMID 33961781]; NLE1 (BioGRID) [PMID 33961781, 37689310]; NOB1 (BioGRID) [PMID 26344197]; NOL12 (IntAct/BioGRID) [PMID 26186194, 28514442]; NOP53 (IntAct/BioGRID) [PMID 28514442]; NOP56 (BioGRID) [PMID 34079125]; NPM1 (IntAct/BioGRID) [PMID 26186194, 26496610, 28514442, 33961781, 35271311]; NPM3 (BioGRID) [PMID 33961781]; NR2C2 (BioGRID) [PMID 30463901]; NSA2 (IntAct/BioGRID) [PMID 26186194, 28514442, 33961781]; NSRP1 (BioGRID) [PMID 33961781]; NTRK1 (BioGRID) [PMID 25921289]; NUMB (BioGRID) [PMID 33961781]; NUP43 (BioGRID) [PMID 37689310]; OAS3 (IntAct/BioGRID) [PMID 30833792]; OASL (BioGRID) [PMID 33961781]; OBSL1 (BioGRID) [PMID 24711643]; OTUD4 (BioGRID) [PMID 33961781].
GNL2 interacts with PARP1 (BioGRID) [PMID 34079125]; PDGFB (IntAct/BioGRID) [PMID 28514442]; PHB1 (BioGRID) [PMID 27025967]; PINX1 (BioGRID) [PMID 33961781]; PLEKHA4 (BioGRID) [PMID 31091453]; PNMA8A (BioGRID) [PMID 33961781]; POLR1E (BioGRID) [PMID 34079125]; POLR1G (BioGRID) [PMID 33961781, 34079125]; POLR3G (BioGRID) [PMID 35831314]; POLR3H (BioGRID) [PMID 35831314]; PPAN (IntAct/BioGRID) [PMID 24981860, 28514442, 33961781]; PRC1 (BioGRID) [PMID 31586073]; PRKN (BioGRID) [PMID 35256949, 35509820]; PRKRA (BioGRID) [PMID 33961781]; PRPF38B (BioGRID) [PMID 33961781]; PRR11 (IntAct/BioGRID) [PMID 26186194, 28514442, 33961781]; PRRC2A (BioGRID) [PMID 33961781]; PSPC1 (BioGRID) [PMID 35271311]; PTBP3 (BioGRID) [PMID 33961781]; PURG (BioGRID) [PMID 33961781]; RACK1 (BioGRID) [PMID 35271311]; RAF1 (BioGRID) [PMID 36244648]; RANBP6 (IntAct/BioGRID) [PMID 28514442]; RANBP9 (BioGRID) [PMID 35833506]; RARA (BioGRID) [PMID 26186194, 26496610, 28514442, 33961781, 35271311].
GNL2 interacts with RB1 (IntAct) [PMID 34591642]; RBBP5 (BioGRID) [PMID 37689310]; RBM15B (BioGRID) [PMID 33961781]; RBM19 (BioGRID) [PMID 33961781]; RBM26 (BioGRID) [PMID 33961781]; RBM27 (BioGRID) [PMID 33961781]; RBM28 (BioGRID) [PMID 24981860]; RBM34 (IntAct/BioGRID) [PMID 28514442, 33961781]; RBM4 (IntAct/BioGRID) [PMID 28514442]; RBM42 (BioGRID) [PMID 35271311]; RBM4B (BioGRID) [PMID 26186194, 33961781]; RBM8A (BioGRID) [PMID 35271311]; RBMXL1 (BioGRID) [PMID 33961781]; RC3H1 (BioGRID) [PMID 30209976]; RC3H2 (BioGRID) [PMID 30209976]; REPIN1 (BioGRID) [PMID 24981860]; REPS2 (BioGRID) [PMID 26344197]; REXO4 (BioGRID) [PMID 24981860, 33961781]; RFC1 (BioGRID) [PMID 33961781]; RIOK1 (BioGRID) [PMID 21081503]; RNF113A (BioGRID) [PMID 35819319]; RP9 (BioGRID) [PMID 33961781]; RPL10 (IntAct/BioGRID) [PMID 26496610]; RPL11 (BioGRID) [PMID 33961781, 35271311]; RPL13 (BioGRID) [PMID 33961781].
GNL2 interacts with RPL13A (BioGRID) [PMID 33961781]; RPL14 (IntAct/BioGRID) [PMID 26186194, 28514442, 33961781]; RPL15 (BioGRID) [PMID 33961781]; RPL17 (BioGRID) [PMID 33961781]; RPL18 (IntAct/BioGRID) [PMID 28514442, 33961781]; RPL18A (IntAct/BioGRID) [PMID 28514442, 33961781]; RPL19 (BioGRID) [PMID 33961781]; RPL22 (BioGRID) [PMID 33961781]; RPL23A (BioGRID) [PMID 26203195, 33961781]; RPL26 (BioGRID) [PMID 33961781]; RPL26L1 (BioGRID) [PMID 33961781]; RPL3 (BioGRID) [PMID 33961781]; RPL30 (IntAct/BioGRID) [PMID 28514442, 33961781]; RPL31 (BioGRID) [PMID 33961781, 34079125]; RPL35 (BioGRID) [PMID 24981860, 33961781, 35271311]; RPL36 (BioGRID) [PMID 33961781]; RPL36AL (BioGRID) [PMID 33961781]; RPL37A (IntAct/BioGRID) [PMID 28514442, 33961781]; RPL4 (BioGRID) [PMID 33961781]; RPL5 (BioGRID) [PMID 35271311]; RPL7A (BioGRID) [PMID 33961781]; RPL8 (IntAct/BioGRID) [PMID 26186194, 28514442, 33961781]; RPLP0 (BioGRID) [PMID 33961781]; RPP25 (BioGRID) [PMID 33961781]; RPS10 (BioGRID) [PMID 33961781].
GNL2 interacts with RPS16 (BioGRID) [PMID 33961781, 35271311]; RPS19 (BioGRID) [PMID 33961781]; RPS2 (BioGRID) [PMID 33961781]; RPS24 (BioGRID) [PMID 34079125]; RPS3 (BioGRID) [PMID 33961781]; RPS3A (BioGRID) [PMID 33961781]; RPS6 (IntAct/BioGRID) [PMID 29568061, 33961781, 34079125]; RPS8 (BioGRID) [PMID 33961781]; RPS9 (BioGRID) [PMID 33961781]; RPSA2 (BioGRID) [PMID 33961781]; RRP12 (BioGRID) [PMID 24981860]; RRP1B (IntAct) [PMID 20926688]; RRP8 (IntAct/BioGRID) [PMID 28514442]; RSBN1L (BioGRID) [PMID 33961781]; RSL1D1 (BioGRID) [PMID 24981860, 33961781]; SCARB2 (IntAct/BioGRID) [PMID 30833792]; SERBP1 (BioGRID) [PMID 28695742]; SET (IntAct/BioGRID) [PMID 24981860]; SIRT6 (BioGRID) [PMID 34244565]; SIRT7 (BioGRID) [PMID 22586326]; SLC16A11 (IntAct) [PMID 28666119]; SMC5 (IntAct) [PMID 36373674]; SMURF1 (BioGRID) [PMID 34662580]; SNIP1 (BioGRID) [PMID 33961781]; SNRNP27 (BioGRID) [PMID 33961781].
GNL2 interacts with SNRNP40 (BioGRID) [PMID 37689310]; SNRNP70 (BioGRID) [PMID 29802200]; SOX15 (IntAct/BioGRID) [PMID 35140242]; SPATS2 (BioGRID) [PMID 33961781]; SPATS2L (BioGRID) [PMID 33961781]; SRP14 (BioGRID) [PMID 33961781]; SRP19 (BioGRID) [PMID 35271311]; SRP68 (BioGRID) [PMID 35271311]; SRP72 (BioGRID) [PMID 35271311]; SRP9 (BioGRID) [PMID 35271311]; SRPK2 (IntAct/BioGRID) [PMID 32707033, 33961781]; SRPK3 (IntAct/BioGRID) [PMID 32707033, 33961781]; SRSF1 (BioGRID) [PMID 33961781]; SRSF3 (BioGRID) [PMID 33961781]; SRSF4 (BioGRID) [PMID 33961781]; SRSF5 (BioGRID) [PMID 33961781]; SRSF6 (BioGRID) [PMID 33961781]; SRSF7 (BioGRID) [PMID 33961781]; STAU1 (BioGRID) [PMID 30948266]; STRBP (BioGRID) [PMID 33961781]; SURF6 (BioGRID) [PMID 33961781]; SYK (IntAct/BioGRID) [PMID 32707033]; TFAM (BioGRID) [PMID 24981860]; THAP3 (BioGRID) [PMID 33961781]; TIPARP (BioGRID) [PMID 35439318].
GNL2 interacts with TJP1 (BioGRID) [PMID 33961781]; TJP2 (BioGRID) [PMID 33961781]; TP53 (BioGRID) [PMID 32807901]; TRIM25 (BioGRID) [PMID 29117863]; TRIM67 (BioGRID) [PMID 36215168]; TUBG1 (IntAct/BioGRID) [PMID 29568061]; UFL1 (BioGRID) [PMID 32807901]; UIMC1 (BioGRID) [PMID 33961781]; USP14 (BioGRID) [PMID 30425250]; USP36 (IntAct/BioGRID) [PMID 19615732, 33961781]; USP53 (BioGRID) [PMID 35654790]; UTP11 (BioGRID) [PMID 33961781]; UTP4 (BioGRID) [PMID 34079125]; WBP11 (BioGRID) [PMID 33961781]; WDR46 (BioGRID) [PMID 24981860, 28514442, 33961781]; WDR74 (BioGRID) [PMID 26344197]; WWP2 (BioGRID) [PMID 31048545]; XRCC6 (BioGRID) [PMID 30585729]; YBX1 (BioGRID) [PMID 33961781]; YBX2 (BioGRID) [PMID 33961781]; ZBTB2 (BioGRID) [PMID 33301849]; ZBTB47 (BioGRID) [PMID 33961781]; ZBTB48 (IntAct/BioGRID) [PMID 28514442]; ZC3H10 (BioGRID) [PMID 33961781]; ZC3H13 (BioGRID) [PMID 33961781].
GNL2 interacts with ZC3H18 (BioGRID) [PMID 29298432]; ZC3H3 (IntAct/BioGRID) [PMID 26186194, 28514442, 33961781]; ZC3HAV1 (IntAct/BioGRID) [PMID 28514442, 33961781]; ZCCHC17 (BioGRID) [PMID 33961781]; ZFC3H1 (BioGRID) [PMID 33961781]; ZGPAT (BioGRID) [PMID 33961781]; ZNF2 (IntAct/BioGRID) [PMID 28514442, 33961781]; ZNF330 (BioGRID) [PMID 34079125]; ZNF346 (BioGRID) [PMID 33961781]; ZNF467 (BioGRID) [PMID 33961781]; ZNF512 (IntAct/BioGRID) [PMID 28514442]; ZNF668 (BioGRID) [PMID 33961781]; ZRANB1 (BioGRID) [PMID 35944360].